Organism: Saccharomyces cerevisiae S288C
Source: Gene Ontology annotations
Aspect: molecular function
Evidence codes: IBA biological aspect of ancestor; IDA direct assay; IMP mutant phenotype; NAS non-traceable author statement

Genes annotated directly (3):
- MRC1 (chromatin-modulating protein MRC1): enables, IMP PMID:39094570
- SPT2 (Spt2p): enables, IMP PMID:26109053
- VPS72 (Vps72p): enables, IBA

Complexes and other annotated entities (2):
- FACT complex: enables, IDA (occurs in nucleus) PMID:38748572
- HIR histone chaperone complex: enables, NAS PMID:38925115

Further genes annotated to more specific terms (10):
NAP1, RLF2, POL1, VPS75, SPT16, YTA7, KAP114, SWR1, POL32, SWC3

GO term: histone chaperone activity
Binding to and carrying a histone or a histone complex to unload or deposit it as a nucleosome. The histone can be newly synthesized or result from nucleosome disassembly (either spontaneously, or by a histone chaperone).
Identifier: GO:0140713
Synonyms: histone carrier activity
Parent terms: is a protein carrier activity
Child terms with annotated genes: H3-H4 histone complex chaperone activity (5); H2A-H2B histone complex chaperone activity (3); ATP-dependent histone chaperone activity (3)
